Organism: Xenopus tropicalis
Source: Gene Ontology annotations
Aspect: biological process
Evidence codes: IBA biological aspect of ancestor; IEA electronic annotation; ISS sequence or structural similarity

Genes annotated directly (5):
- amdhd2 (amidohydrolase domain containing 2): acts upstream of or within, IEA
- gnpda1 (glucosamine-6-phosphate deaminase 1): involved in, IBA
- gnpda2 (glucosamine-6-phosphate deaminase 2): involved in, IBA
- npl: acts upstream of or within, ISS; IEA | involved in, IBA
- renbp (renin binding protein): acts upstream of or within, IEA

GO term: N-acetylneuraminate catabolic process
The chemical reactions and pathways resulting in the breakdown of N-acetylneuraminate, the anion of 5-(acetylamino)-3,5-dideoxy-D-glycero-D-galacto-non-3-ulosonic acid.
Identifier: GO:0019262
Synonyms: N-acetylneuraminate breakdown; N-acetylneuraminate catabolism; N-acetylneuraminate degradation
Parent terms: is a N-acetylneuraminate metabolic process; is a amino sugar catabolic process; is a carboxylic acid catabolic process
